microRNA set: Ric1-Rgp1 guanyl-nucleotide exchange factor complex (GO:0034066)
Species: Mus musculus
Database: miEAA, GO Annotations indirect mature

microRNAs (3):
mmu-miR-149-5p, mmu-miR-9-5p, mmu-miR-297a-5p
